# single strand break repair

Organism: Dictyostelium discoideum
Source: Gene Ontology annotations
Aspect: biological process
Evidence codes: IBA biological aspect of ancestor; IEA electronic annotation; IMP mutant phenotype; ISS sequence or structural similarity

The repair of single strand breaks in DNA. Repair of such breaks is mediated by the same enzyme systems as are used in base excision repair.

Genes annotated directly (6):
- adprt1B (NAD+ ADP-ribosyltransferase): involved in, IMP PMID:21807880
- DDB_G0272839 (histidine triad family protein): involved in, IBA
- DDB_G0282695 (hypothetical protein): involved in, IBA
- lig4 (BRCT domain-containing protein): acts upstream of or within, ISS PMID:16112620
- PNKP (SAP DNA-binding domain-containing protein): involved in, IBA
- xrcc1 (BRCT domain-containing protein): involved in, IEA

Identifier: GO:0000012
Parent terms: is a DNA repair
